# Dobutamine

Organism: Homo sapiens
Source: Harmonizome dataset CTD Gene-Chemical Interactions
Set type: chemical
Association: gene-chemical associations by manual literature curation
Measurement: association by literature curation

A catecholamine that is 4-(3-aminobutyl)phenol in which one of the hydrogens attached to the nitrogen is substituted by a 2-(3,4-dihydroxyphenyl)ethyl group. A beta1-adrenergic receptor agonist that has cardiac stimulant action without evoking vasoconstriction or tachycardia, it is used as the hydrochloride to increase the contractility of the heart in the management of acute heart failure. (Chemical Entities of Biological Interest Ontology, CHEBI_4670)

Genes (67):
- ARRB2 (arrestin beta 2)
- BAX (BCL2 associated X, apoptosis regulator)
- KLK1 (kallikrein 1)
- PRKCE (protein kinase C epsilon)
- CCL3 (C-C motif chemokine ligand 3)
- ARRB1 (arrestin beta 1)
- CLU (clusterin)
- MB (myoglobin)
- FGF2 (fibroblast growth factor 2)
- BNIP1 (BCL2 interacting protein 1)
- ADRB2 (adrenoceptor beta 2)
- PLN (phospholamban)
- MAPK1 (mitogen-activated protein kinase 1)
- ADCY6 (adenylate cyclase 6)
- DMD (dystrophin)
- IL10 (interleukin 10)
- CREM (cAMP responsive element modulator)
- JUND (JunD proto-oncogene, AP-1 transcription factor subunit)
- IL6 (interleukin 6)
- HMOX1 (heme oxygenase 1)
- S100A1 (S100 calcium binding protein A1)
- FOS (Fos proto-oncogene, AP-1 transcription factor subunit)
- JUN (Jun proto-oncogene, AP-1 transcription factor subunit)
- AKT2 (AKT serine/threonine kinase 2)
- MAPK3 (mitogen-activated protein kinase 3)
- CCL2 (C-C motif chemokine ligand 2)
- PRKACA (protein kinase cAMP-activated catalytic subunit alpha)
- HBEGF (heparin binding EGF like growth factor)
- DBH (dopamine beta-hydroxylase)
- LEPR (leptin receptor)
- ADRB3 (adrenoceptor beta 3)
- COMT (catechol-O-methyltransferase)
- MAPK9 (mitogen-activated protein kinase 9)
- USF1 (upstream transcription factor 1)
- KCNJ11 (potassium inwardly rectifying channel subfamily J member 11)
- IGF1 (insulin like growth factor 1)
- KCNH2 (potassium voltage-gated channel subfamily H member 2)
- GH1 (growth hormone 1)
- TACR1 (tachykinin receptor 1)
- GNAS (GNAS complex locus)
- NOS1 (nitric oxide synthase 1)
- AKT3 (AKT serine/threonine kinase 3)
- GK (glycerol kinase)
- G6PD (glucose-6-phosphate dehydrogenase)
- AHSG (alpha 2-HS glycoprotein)
- PPP2CA (protein phosphatase 2 catalytic subunit alpha)
- SPTAN1 (spectrin alpha, non-erythrocytic 1)
- GSK3B (glycogen synthase kinase 3 beta)
- ADRB1 (adrenoceptor beta 1)
- TAC1 (tachykinin precursor 1)
- REN (renin)
- AKT1 (AKT serine/threonine kinase 1)
- ESR1 (estrogen receptor 1)
- ADRA2A (adrenoceptor alpha 2A)
- VEGFA (vascular endothelial growth factor A)
- CXCL8 (C-X-C motif chemokine ligand 8)
- NFKBIA (NFKB inhibitor alpha)
- TNF (tumor necrosis factor)
- ITGB1 (integrin subunit beta 1)
- NOS2 (nitric oxide synthase 2)
- CTF1 (cardiotrophin 1)
- BCL2 (BCL2 apoptosis regulator)
- EGFR (epidermal growth factor receptor)
- F3 (coagulation factor III, tissue factor)
- PROP1 (PROP paired-like homeobox 1)
- LEP (leptin)
- CPT1A (carnitine palmitoyltransferase 1A)

Link: http://ctdbase.org/detail.go?type=chem&acc=D004280
